phosphatidylinositol binding (GO:0035091)
Mus musculus, miEAA, GO Annotations indirect mature

microRNAs (119):
mmu-miR-669f-3p, mmu-miR-377-3p, mmu-miR-19a-3p, mmu-miR-1896, mmu-miR-30e-5p, mmu-miR-541-5p, mmu-miR-298-5p, mmu-miR-290a-5p, mmu-miR-26a-5p, mmu-let-7b-5p, mmu-miR-9-5p, mmu-miR-362-5p, mmu-miR-876-5p, mmu-miR-3966, mmu-miR-3961, mmu-miR-5125, mmu-miR-681, mmu-miR-410-3p, mmu-miR-467g, mmu-miR-362-3p, mmu-miR-490-3p, mmu-miR-466m-5p, mmu-miR-324-3p, mmu-miR-3110-5p, mmu-miR-344e-3p,
mmu-miR-149-5p, mmu-miR-194-5p, mmu-miR-466n-5p, mmu-miR-1981-5p, mmu-miR-466d-5p, mmu-miR-466a-3p, mmu-miR-1971, mmu-miR-466j, mmu-miR-1912-3p, mmu-miR-5113, mmu-miR-466p-3p, mmu-miR-3470b, mmu-miR-669m-5p, mmu-miR-148b-3p, mmu-miR-301b-3p, mmu-miR-145a-5p, mmu-miR-1b-5p, mmu-miR-7b-5p, mmu-miR-511-5p, mmu-miR-582-5p, mmu-miR-301a-3p, mmu-miR-3473c, mmu-miR-466f-3p, mmu-miR-152-3p, mmu-miR-466c-3p,
mmu-miR-136-5p, mmu-miR-344d-3p, mmu-miR-329-3p, mmu-miR-721, mmu-miR-466e-5p, mmu-miR-24-3p, mmu-miR-703, mmu-miR-425-5p, mmu-miR-466a-5p, mmu-miR-1198-5p, mmu-miR-130b-3p, mmu-miR-546, mmu-miR-181c-5p, mmu-miR-139-5p, mmu-miR-542-3p, mmu-miR-466i-5p, mmu-miR-340-5p, mmu-miR-466b-3p, mmu-miR-466q, mmu-miR-466e-3p, mmu-miR-3470a, mmu-miR-466h-5p, mmu-miR-5098, mmu-miR-743a-3p, mmu-miR-1195,
mmu-miR-590-3p, mmu-miR-326-3p, mmu-miR-380-3p, mmu-miR-129-1-3p, mmu-miR-34b-5p, mmu-miR-466m-3p, mmu-miR-297b-3p, mmu-miR-181b-5p, mmu-miR-743b-3p, mmu-miR-3079-5p, mmu-miR-1187, mmu-miR-675-3p, mmu-miR-3064-5p, mmu-miR-19b-3p, mmu-miR-709, mmu-miR-532-5p, mmu-miR-181d-5p, mmu-miR-15a-5p, mmu-miR-335-3p, mmu-miR-3089-5p, mmu-miR-448-3p, mmu-miR-190a-5p, mmu-miR-466o-3p, mmu-miR-5135, mmu-miR-148a-3p,
mmu-miR-129-2-3p, mmu-miR-1968-5p, mmu-miR-511-3p, mmu-miR-3099-3p, mmu-miR-466d-3p, mmu-miR-17-5p, mmu-miR-467f, mmu-miR-466i-3p, mmu-miR-466p-5p, mmu-miR-3064-3p, mmu-miR-3085-3p, mmu-miR-124-3p, mmu-miR-466k, mmu-miR-1199-5p, mmu-miR-292a-5p, mmu-miR-181a-5p, mmu-miR-466l-5p, mmu-miR-130a-3p, mmu-miR-330-5p
